Organism: Mus musculus
Source: miEAA, miRTarBase mature

microRNAs (1):
mmu-miR-448-3p

microRNA set: Ncf1
